Pulmonary alveolar type I cells
Homo sapiens, PanglaoDB

Organ: Lungs
Germ layer: Endoderm

Canonical markers (34):
EMP2, COL4A3, SCNN1B, CLDN18, CLIC5, RADIL, SCNN1A, AKAP5, PDPN, KRT7, COL4A4, AGER, CRLF1, GPRC5A, PXDC1, ICAM1, CCN2, MEX3B, MMP11, CYP4B1, SEMA3E, AQP5, IGFBP6, VEGFA, SEMA3B,
SCNN1G, RTKN2, SMARCA1, P2RX7, HOPX, FSTL3, EGFL6, AQP3, SEC14L3
